Organism: Homo sapiens
Source: Enrichr library DisGeNET
Set type: genes associated with a disease
Resource: https://www.disgenet.org

Genes (15):
HLA-DQB1 TLR2 IL10 MBL2 MBL3P IL12A CBLIF HSPD1 IL12B CCR5 KDM5D IL6 HSPE1 HSPA14 TLR4

Gene list: infertility tubal factor
